# 18667080-TableS3

Organism: Homo sapiens
Source: Harmonizome dataset GeneSigDB Published Gene Signatures
Set type: PubMedID
Association: gene-PubMedID associations by PubMedID of publication reporting gene signature
Measurement: association by data aggregation

Genes (28):
DPYSL2, PRC1, FZD1, PHLDA1, MCAM, DKK3, CDK1, LTBP2, NFATC1, TOP2A, EDNRB, RRM2, FEN1, TYMS, GPM6B, RHEB, WIF1, KRT15, DPYSL3, TOX3, ZWINT, DCT, CD24P4, PCDH8, SLC4A7,
FST, COL11A1, KPNA2

Study: PMID:18667080
Link: http://genesigdb.org/genesigdb/signaturedetail.jsp?signatureId=18667080-TableS3
